microRNA set: Dcp1a
Species: Mus musculus
Database: miEAA, NPInter mature

microRNAs (4):
mmu-miR-125a-3p mmu-miR-1948-3p mmu-miR-1956 mmu-miR-494-3p
